Organism: Mus musculus
Source: MSigDB 2026.2.Mm, Mammalian Phenotype Ontology

Members (9):
- Bcar1 (breast cancer anti-estrogen resistance 1)
- Mybpc3 (myosin binding protein C, cardiac)
- Nppb (natriuretic peptide type B)
- Calr (calreticulin)
- Hey2 (hairy/enhancer-of-split related with YRPW motif 2)
- Myl7 (myosin, light polypeptide 7, regulatory)
- Bin1 (bridging integrator 1)
- Xirp1 (xin actin-binding repeat containing 1)
- Alpk3 (alpha-kinase 3)

Gene list: MP_DISORGANIZED_MYOCARDIAL_FIBER_MYOFIBRILS
derangement of the normal striated pattern of myocardial fiber myofibrils
Exact source: MP:0014731
